GTF2B (Homo sapiens): relations recorded in MSigDB transcription factor motif sets

GTF2B has its expression controlled by BACH1; ETS1; ETS2; FOXF2; FOXO1; FOXO3; FOXO4; JUN; NFE2; STAT5A; VSX1.